# Neural cell

Organism: Homo sapiens
Source: miEAA, Published cell specific mature

microRNAs (8):
- hsa-miR-5683
- hsa-miR-504-5p
- hsa-miR-708-5p
- hsa-let-7c-5p
- hsa-miR-488-5p
- hsa-miR-9-5p
- hsa-miR-219a-1-3p
- hsa-miR-3622a-5p
